protein farnesyltransferase complex
Candida tropicalis MYA-3404, Gene Ontology annotations

A protein complex that possesses protein farnesyltransferase activity.

Identifier: GO:0005965
Parent terms: is a transferase complex; part of cytoplasm
Aspect: cellular component
Evidence codes: IEA electronic annotation

Genes annotated directly (1):
- RAM1 (protein farnesyltransferase): part of, IEA
